Organism: Homo sapiens
Source: miEAA, miRTarBase mature

microRNAs (7):
- hsa-miR-15a-5p
- hsa-miR-15b-5p
- hsa-miR-16-5p
- hsa-miR-18a-3p
- hsa-miR-193b-3p
- hsa-miR-195-5p
- hsa-miR-26b-5p

microRNA set: SUN1
